ZNF501 (zinc finger protein 501)
Homo sapiens, ChEA3 tissue library, brain

Content: genes co-expressed with the factor in samples of this tissue

Co-expressed genes (300):
RP11-746P2.5, RP11-241F15.10, APOBEC1, CNOT7P2, RPS3AP9, CRB1, RPS27P16, RPS15AP7, TRBV5-8, SLC35F1, RP3-450M14.1, NFIA, ANKRD26P2, C6orf62, TEX35, WASHC4, CYP2C18, SOX9, RP3-468K18.7, KLHL28, TANK, ZNF429, ZNF84, ABCA1, MTCO2P16,
RP11-500K19.2, SOX4, PTBP2, SALL3, SNX20, HNRNPA1P24, RPS15P9, GTF3AP2, CSNK1A1, OR5H3P, AC010240.2, FRG2IP, AASS, ARHGAP19-SLIT1, POU5F2, ZNF136, RP11-822E23.3, CH17-39B16.1, PAFAH1B2, EXOSC3P2, THUMPD1, AP002962.1, PGCKA1, FNIP1, SRGAP2B,
METTL3, RFTN2, ATRX, TPRKBP2, WSB1, PPP1CB, PPP6R3, PRAMEF17, RP1-49C23.1, CBX5, PDPR, ANGPTL1, FMR1NB, NBPF10, RPL31P61, TUBA1A, RPS26P21, POLE3, IBTK, RP11-403D15.1, SNCAIP, RP11-528M18.3, HBP1, GSG1, TCF12,
RPL23AP68, TCF4, RP11-98L5.4, RDX, HTN3, NFIB, MTND1P11, TOB1, FMO10P, RP11-316J7.4, SRSF3, MARCKS, RO60, SAR1A, RRM1, RINT1, XX-CR54.1, TFPI, RBL1, RP11-158I3.1, GNAI3, C3orf70, ZC3H12C, INO80D, RFX3,
ANP32E, PAPOLA, GCSAML, MTPAP, ITGB8, ZNF292, RP11-401L13.4, ETNK1, NHSL1, CHD9, BIRC2, ARID2, SNRPGP10, SOX11, CXADR, IGDCC4, NUP107, FAM171B, SRGAP2C, CHP1, CASP2, RP11-203I2.2, SRSF6, HMGN5, ANKRD10,
RP11-125H8.1, UBA6, CHP2, SEC22B, BAG4, SDCBP, CCNB1IP1P2, SOS1, RP11-572P18.1, HMGB1, CCDC191, EXOC3L4, CREB1, RP11-453N18.1, C9orf72, SRP9, RP11-535N6.2, PTPRZ1, WDR19, MCOLN3, EFCAB3, TOR1AIP2, MIR9-1HG, AC004381.6, WTAP,
SETP10, MTND5P1, TBC1D32, FANCD2, TLK1, BARD1, TMEM182, SLC39A9, MAPK1IP1L, MARCHF6, NUSAP1, BIRC5, RP11-574E24.3, RP11-381E24.4, CCDC66, MRPL50, RPL23AP50, CDCA7L, SSR1, DPYSL2, ZNF300, GDPD4, DELEC1, DCLRE1C, SLX4IP,
CYSLTR2, SET, HSD17B2, HAT1, FAM111A, CTC-359D24.3, ACOX1, ELSPBP1, GTF2IP9, DCUN1D1, ZNF737, AF186192.5, ZNF410, STMN1, ACSM2B, ZGRF1, AGRP, RAF1, HNRNPH2, UTS2B, PHIP, RP11-439M15.1, CDKAL1, CEP162, IDH1,
PARP15, ADAM28, PAN3, REXO1L1P, THOC2, ARPC5, PRR4, TIMM8AP1, NDC80, KNSTRN, GS1-124K5.2, GAD1, PXYLP1, ZBP1, BEND3P3, HNRNPH1, NCAPG, PROKR1, ECT2, ADH5, RP3-422G23.3, PAXBP1, MAP3K1, ARF6, ADGRD1,
AQP8, SPATA6L, RP11-62E14.2, LRRC49, ADAM3A, MAPKAPK5P1, MTATP6P3, FYTTD1, ELMOD2, SMC3, MLKL, LRRC40, TSPY15P, SUCLG2P4, SP8, OR5AH1P, RP11-147I11.1, GUSBP2, OR10G3, DDX5, TSPAN6, TECRL, PGAP1, NKAPD1, ATOSA,
C18orf54, RP11-749H20.3, CH17-258A22.4, TRMT13, MDM4, SEMA5A, UBA3, MTCO1P17, SYNE2, SUPT16H, RNMT, STON2, TMEM33, RP4-675G8.3, PRTFDC1, PLEKHH2, BTF3P13, CFAP69, ZNF677, RPL23AP28, TMEM263, CRLS1, AP1AR, IGLV3-9, ZCCHC7,
GLCCI1, DERL2, TRMT11, RHOJ, ATP6V0D2, CPN2, SNW1, EIF4E, TBL1XR1, ZNF586, SLC52A1, PARGP1, STIL, ZFHX4, HTN1, ZNF347, ZNF492, LDHAL6CP, RIMKLB, ZNF117, FAM76A, REST, TMEM106C, RDH16, ZNF660
